Relations of Homo sapiens FAF2 in MSigDB transcription factor motif sets, through Pathway Commons

FAF2 has its expression controlled by ELK1; MAZ; MYB; RXRB; SP1.